Neuron, Skin, Cutaneous neurofibroma
Mus musculus, CellMarker 2.0

Cell Ontology: CL:0000540
Papers: Spatiotemporal Loss of NF1 in Schwann Cell Lineage Leads to Different Types of Cutaneous Neurofibroma Susceptible to Modification by the Hippo Pathway. Cancer discovery 2019 (PMID 30348677)
Tissue: Skin
Condition: Cutaneous neurofibroma

Marker genes (1):
- βIIItubulin: experiment (PMID 30348677)
